Gene set: Carcinoma, Spindle-Cell
Species: Homo sapiens
Database: Harmonizome dataset DisGeNET Gene-Disease Associations
Link: https://www.disgenet.org/browser/0/1/0/C0205697
Set type: disease
Association: gene-disease associations curated from genetic association studies
Measurement: genetic association by data aggregation from genome-wide association and other genetic association studies

Genes (212):
ABCB1, ACKR3, ACSL1, ACTB, ACTG1, ACTN4, ADCY5, ALCAM, ALK, ANGPTL4, ANXA1, ANXA4, AQP1, ARHGEF2, ARMH1, ATP5IF1, ATP7B, AZIN2, BAP1, BASP1, BCL2, BCL2L1, BRCA1, BRCA2, CAPZB,
CASK, CCND1, CCNH, CD274, CD47, CDC42, CDH1, CDK4, CDKN2A, CDS1, CKAP4, CNN3, COL5A1, CORO1A, CSF2, CSF3, CSN2, CSN3, CTNNB1, CYLD, DBI, DES, DNMT1, DNMT3B, DUSP6,
EBNA1BP2, EEF1A1, EFEMP1, EGFR, EIF5A, ENG, ENO1, EPCAM, EPHX1, ESR1, ESR2, EZR, FABP4, FHIT, FN1, FURIN, G0S2, GADL1, GATA3, GATM, GDA, GEMIN2, GGT1, GNAI2, GSS,
GSTP1, GSTT1, H3-3B, HBA1, HGF, HIF1A, HNRNPA1, HRAS, ID3, ID4, IGF1, IL6ST, IL9, IMP3, INSIG1, KDR, KIT, KITLG, KRAS, KRT5, KRT7, KRT71, KYAT1, LANCL1, LGALS7,
LIN7A, LOXL2, LPL, LSR, LY96, MAPK1, MDH2, MERTK, MET, MGP, MIF, MMP2, MMP9, MPZL1, MRC2, MT-CO1, MYC, NANOG, NAPSA, NDN, NHERF2, NKX2-1, NSMF, NTRK1, NUTM1,
OXT, PADI4, PDGFA, PDGFRA, PEBP1, PGAM1, PGR, PHB1, PIK3R1, PKM, PLAUR, PLK2, PPARA, PRDX2, PRLR, PSMA4, PSMD7, PSME1, PTBP1, PTEN, PTGS1, PTGS2, PTN, RABEPK, RAN,
RASA1, RASGRF2, RB1, RBP1, RBP4, RCN1, RHOA, RPE65, RPL3, RPL6, RPS14, RPSA, S100A6, S1PR1, SCAF11, SCARB1, SCD, SELENOP, SGK1, SLC12A2, SLC25A10, SNAI1, SNCG, SNRPD3, SOD2,
SOX9, SPINT2, SRSF2, STAT3, STAT5A, STMN1, TAFAZZIN, TERT, TF, TGFB1, TGFBR2, THRSP, TKT, TLE4, TLR4, TMEM37, TP53, TP53I3, TP63, TPM3, TRPS1, TSC22D1, TSHR, TUBB2B, TYMP,
UBE2I, UCP2, URI1, UVRAG, VAMP8, VHL, VIM, XDH, YAP1, YWHAZ, ZEB1, ZEB2
